Gene list: Thrombotic thrombocytopenic purpura acquired
Species: Homo sapiens
Database: Enrichr library Rare Diseases AutoRIF ARCHS4 Predictions
Set type: genes associated with a disease
Resource: https://amp.pharm.mssm.edu/geneshot/

Genes (200):
A2M, ABCB11, ABCB4, ABCG8, ACAA1, ACOT12, ACSM2B, ACSM5, ADH1A, ADH1B, ADH1C, ADH4, ADH6, AFM, AGT, AGXT, AGXT2, AKR1C4, ALB, ALDH4A1, AMBP, AMDHD1, ANAPC2, ANG, ANGPTL3,
ANXA11, AOX1, APCS, APOA5, APOC1, APOC2, APOC3, APOC4-APOC2, APOF, APOH, ARG1, ASGR2, BAAT, BHMT2, C1R, C1RL, C1S, C2, C3, C3P1, C4A, C4B, C4BPA, C5, C6,
C8A, C8B, C9, CES1, CFB, CFH, CFHR1, CFHR2, CFHR3, CFHR4, CFHR5, CPB2, CTDSP1, CYP2A6, CYP2C8, CYP2C9, CYP2D6, CYP2E1, CYP4A11, CYP4A22, CYP8B1, DNM2, DPYS, EML3, EPHX1,
F11, F12, F13B, F2, F5, F7, F9, FCN2, FGA, FGB, FGG, FGL1, FMO3, FTCD, FURIN, G6PC1, GAA, GAK, GBP7, GJB1, GLYAT, GLYCTK, GNAI2, GNMT, GYS2,
H6PD, HAO1, HAO2, HGD, HGFAC, HP, HPD, HPN, HPR, HPX, HRG, HSD17B6, IL13RA1, INHBC, ITIH1, ITIH3, ITIH4, KHNYN, KNG1, LPA, LRG1, LRP1, LRP10, MASP2, MAT1A,
MBL2, MGAT1, MINK1, MOGS, MST1, MTND4P20, MYO9B, NR1I2, NUCB1, OGFR, ORM1, ORM2, OTC, PAH, PARP10, PGLYRP2, PLG, PLGLB2, PLXNB2, PON1, POR, PPP6R2, PROC, PRODH2, RBP5,
RP4-608O15.3, RP5-966M1.6, RRBP1, RXRA, SAA4, SBNO2, SDS, SEC16B, SEPTIN9, SERPINA1, SERPINA4, SERPINC1, SERPIND1, SERPINF2, SERPING1, SLC10A1, SLC12A4, SLC22A1, SLC22A7, SLC25A47, SLC2A2, SLC38A10, SLC38A3, SLCO1B1, ST6GAL1,
STAT6, SUN2, TAOK2, TAT, TBC1D2B, TDO2, TGFBR2, TGOLN2, TLN1, TMBIM1, TMEM127, TMEM259, TMPRSS6, TMT1A, TNFRSF14, TPCN1, TYK2, UGT1A4, UGT2B10, UGT2B4, UGT2B7, UROC1, VTN, WDR81, ZSWIM8
